sterol 14-demethylase activity
Homo sapiens, Gene Ontology annotations

Catalysis of the reaction: a 14alpha-methyl steroid + 3 O2 + 3 reduced [NADPH-hemoprotein reductase] = a delta14 steroid + formate + 4 H+ + 4 H2O + 3 oxidized [NADPH-hemoprotein reductase].

Identifier: GO:0008398
Parent terms: is a oxidoreductase activity, acting on paired donors, with incorporation or reduction of molecular oxygen, reduced flavin or flavoprotein as one donor, and incorporation of one atom of oxygen; is a demethylase activity
Aspect: molecular function
Evidence codes: EXP inferred from experiment; IDA direct assay; IEA electronic annotation

Genes annotated directly (1):
- CYP51A1 (cytochrome P450 family 51 subfamily A member 1): enables, IDA PMID:20149798; EXP PMID:8399332; EXP PMID:8619637; IEA
